MAPT
Homo sapiens, miEAA, NPInter mature

microRNAs (24):
- hsa-miR-1184
- hsa-miR-1202
- hsa-miR-132-3p
- hsa-miR-1324
- hsa-miR-181a-3p
- hsa-miR-181b-5p
- hsa-miR-181c-3p
- hsa-miR-181d-5p
- hsa-miR-199a-3p
- hsa-miR-199b-3p
- hsa-miR-212-3p
- hsa-miR-3120-3p
- hsa-miR-3129-5p
- hsa-miR-338-3p
- hsa-miR-4262
- hsa-miR-4279
- hsa-miR-4299
- hsa-miR-466
- hsa-miR-548w
- hsa-miR-579-3p
- hsa-miR-642a-5p
- hsa-miR-668-3p
- hsa-miR-922
- hsa-miR-944
